Curated Gene Ontology annotations of one organism
Evidence codes: ISS sequence or structural similarity

2-methylisocitrate dehydratase activity (molecular function, GO:0047456)
- acnA (Aconitate hydratase A): enables, ISS

3-oxoacyl-[acyl-carrier-protein] reductase (NADPH) activity (molecular function, GO:0004316)
- fabG (3-oxoacyl-[acyl-carrier-protein] reductase FabG): enables, ISS

4 iron, 4 sulfur cluster binding (molecular function, GO:0051539)
- acnA: enables, ISS

5'-3' DNA helicase activity (molecular function, GO:0043139)
- dnaB (Replicative DNA helicase DnaB): enables, ISS

ATP hydrolysis activity (molecular function, GO:0016887)
- dnaB: enables, ISS

DNA polymerase activity (molecular function, GO:0034061)
- polA (DNA polymerase I): enables, ISS

L-aspartate:2-oxoglutarate transaminase activity (molecular function, GO:0004069)
- aatA (Probable aspartate/prephenate aminotransferase): enables, ISS

L-glutamate:prephenate transaminase activity (molecular function, GO:0033854)
- aatA: enables, ISS

NAD binding (molecular function, GO:0051287)
- udg (UDP-glucose 6-dehydrogenase): enables, ISS

NADP binding (molecular function, GO:0050661)
- fabG: enables, ISS

UDP-glucose 6-dehydrogenase activity (molecular function, GO:0003979)
- udg: enables, ISS

aconitate hydratase activity (molecular function, GO:0003994)
- acnA: enables, ISS

dihydrolipoyllysine-residue succinyltransferase activity (molecular function, GO:0004149)
- sucB (Dihydrolipoyllysine-residue succinyltransferase component of 2-oxoglutarate dehydrogenase complex): enables, ISS

enoyl-[acyl-carrier-protein] reductase (NADH) activity (molecular function, GO:0004318)
- fabI (Enoyl-[acyl-carrier-protein] reductase [NADH] FabI): enables, ISS

identical protein binding (molecular function, GO:0042802)
- fabI: enables, ISS

isocitrate dehydrogenase (NADP+) activity (molecular function, GO:0004450)
- icd (Isocitrate dehydrogenase [NADP]): enables, ISS

mRNA 3'-UTR binding (molecular function, GO:0003730)
- acnA: enables, ISS

mRNA binding (molecular function, GO:0003729)
- acnA: enables, ISS

oxoglutarate dehydrogenase (succinyl-transferring) activity (molecular function, GO:0004591)
- sucA (2-oxoglutarate dehydrogenase E1 component): enables, ISS

peptidoglycan glycosyltransferase activity (molecular function, GO:0008955)
- mrcA (Penicillin-binding protein 1A): enables, ISS

phosphatidate cytidylyltransferase activity (molecular function, GO:0004605)
- cdsA (Phosphatidate cytidylyltransferase): enables, ISS

protein homodimerization activity (molecular function, GO:0042803)
- hemF (Oxygen-dependent coproporphyrinogen-III oxidase): enables, ISS

pyruvate, phosphate dikinase activity (molecular function, GO:0050242)
- ppdK (Pyruvate, phosphate dikinase): enables, ISS

serine-type D-Ala-D-Ala carboxypeptidase activity (molecular function, GO:0009002)
- mrcA: enables, ISS

succinate dehydrogenase (quinone) activity (molecular function, GO:0008177)
- sdhA (Succinate dehydrogenase flavoprotein subunit): enables, ISS

superoxide dismutase activity (molecular function, GO:0004784)
- sodB (Superoxide dismutase [Mn/Fe]): enables, ISS

tRNA dihydrouridine synthase activity (molecular function, GO:0017150)
- dus (Probable tRNA-dihydrouridine synthase): enables, ISS

cytoplasm (cellular component, GO:0005737)
- aatA: located in, ISS
- dnaN (Beta sliding clamp): located in, ISS

plasma membrane (cellular component, GO:0005886)
- sdhA: located in, ISS
- yajC (Sec translocon accessory complex subunit YajC): located in, ISS

fatty acid elongation (biological process, GO:0030497)
- fabG: involved in, ISS
- fabI: involved in, ISS

propionate catabolic process (biological process, GO:0019543)
- acnA: involved in, ISS

tricarboxylic acid cycle (biological process, GO:0006099)
- acnA: involved in, ISS

Organism: Rickettsia bellii RML369-C
